Gene set: eif5
Organism: Homo sapiens
Source: Harmonizome dataset GeneRIF Biological Term Annotations
Set type: biological term
Association: gene-biological term associations from literature-supported statements describing functions of genes
Measurement: association by literature curation
eukaryotic translation initiation factor 5. Eukaryotic translation initiation factor-5 (EIF5) interacts with the 40S initiation complex to promote hydrolysis of bound GTP with concomitant joining of the 60S ribosomal subunit to the 40S initiation complex. The resulting functional 80S ribosomal initiation complex is then active in peptidyl transfer and chain elongations (summary by Si et al., 1996 [PubMed 8663286]).[supplied by OMIM, May 2010] (NCBI Entrez Gene Database, 1983)

Genes (7):
BZW2, EIF1, EIF1AX, EIF1AY, EIF2S1, EIF5, MIR5787
